Organism: Homo sapiens
Source: Enrichr library GeneSigDB
Set type: gene signatures transcribed from tables of published papers
Resource: https://pubmed.ncbi.nlm.nih.gov/22110038/

Genes (9):
- CASP8 (caspase 8)
- CFLAR (CASP8 and FADD like apoptosis regulator)
- BNIP3 (BCL2 interacting protein 3)
- BIRC3 (baculoviral IAP repeat containing 3)
- DAD1 (defender against cell death 1)
- BCL2L1 (BCL2 like 1)
- AKT2 (AKT serine/threonine kinase 2)
- BCL2 (BCL2 apoptosis regulator)
- BNIP3L (BCL2 interacting protein 3 like)

Gene list: 15896717-Table3
Study: PMID:15896717
